Organism: Drosophila melanogaster
Source: Alliance of Genome Resources curated wild-type expression

Genes expressed here (1):
- fru (fruitless): (adult stage, in situ reporter) PMID:24183665

Structure: ps1 motor neuron
Motor neuron that arborizes in the wing neuropil and innervates the mesothoracic pleurosternal muscle 59 (pleurosternal 1), ipsilaterally (Ehrhardt et al., 2023). Its soma is found ventrally between the meso- and meta-thoracic neuromeres (Ehrhardt et al., 2023). It forms dense arbors in the dorsal mesothoracic neuromere, including the wing neuropil, with extensions into the contralateral hemisphere (O'Sullivan et al., 2018; Ehrhardt et al., 2023). In the male, it plays a role in pulse song generation (Shirangi et al., 2013; O'Sullivan et al., 2018; Ehrhardt et al., 2023).
Identifier: FBbt:00047248
Synonyms: ps1 MN; ps1_MN
Parent terms: is a indirect flight muscle motor neuron; is a fruitless expressing neuron; is a flight control muscle motor neuron
